# esophageal varix

Organism: Rattus norvegicus
Source: Rat Genome Database disease ontology annotations
Evidence codes: ISO sequence orthology

Dilated blood vessels in the ESOPHAGUS or GASTRIC FUNDUS that shunt blood from the portal circulation (PORTAL SYSTEM) to the systemic venous circulation. Often they are observed in individuals with portal hypertension (HYPERTENSION, PORTAL).

Genes annotated directly (4):
- Alb (albumin): ISO PMID:8664482
- Dcdc2a (doublecortin domain containing 2a): ISO from ClinVar PMID:25557784
- Jag1 (jagged canonical Notch ligand 1): ISO from ClinVar PMID:25741868
- Sst (somatostatin): ISO from CTD PMID:1385068

Identifier: DOID:112
Synonyms: bleeding esophageal varices; bleeding oesophageal varices; esophageal and gastric varices; esophageal varices; esophageal varices in disease classified elsewhere, with bleeding; esophageal varices with bleeding
Parent terms: is a portal hypertension; is a esophageal disease; is a vein disease
